phosphatidylinositol acyl-chain remodeling
Xenopus tropicalis, Gene Ontology annotations

Remodeling the acyl chains of phosphatidylinositol, through sequential deacylation and re-acylation reactions, to generate phosphatidylinositol containing different types of fatty acid acyl chains.

Identifier: GO:0036149
Synonyms: phosphatidylinositol acyl-chain remodelling
Parent terms: is a phosphatidylinositol metabolic process
Aspect: biological process
Evidence codes: IBA biological aspect of ancestor

Genes annotated directly (3):
- agpat5 (1-acylglycerol-3-phosphate O-acyltransferase 5): involved in, IBA
- lclat1 (lysocardiolipin acyltransferase 1): involved in, IBA
- lpgat1 (lysophosphatidylglycerol acyltransferase 1): involved in, IBA
